Organism: Homo sapiens
Source: DisGeNET, all sources
Class: Finding

Score 0.1 to 0.3 (8):
- COL6A1 (collagen type VI alpha 1 chain)
- COL6A2 (collagen type VI alpha 2 chain)
- COL6A3 (collagen type VI alpha 3 chain)
- COL12A1 (collagen type XII alpha 1 chain)
- PMP22 (peripheral myelin protein 22)
- TTN (titin)
- TRPV4 (transient receptor potential cation channel subfamily V member 4)
- SLC52A3 (solute carrier family 52 member 3)

Disease: Diaphragmatic paresis
UMLS: C0521532
